Organism: Rattus norvegicus
Source: miEAA, miRWalk GO mature

microRNAs (1):
- rno-miR-134-5p

microRNA set: GO0045773 positive regulation of axon extension
